Drugs and their targets in the Therapeutic Target Database (DSigDB)
Organism: Homo sapiens

Uvaol: inhibitor of PTPN1
augustic acid: inhibitor of PTPN1
18beta-Glycyrrhetic acid: inhibitor of PTPN1
Sigmoidin A: inhibitor of PTPN1
Sanggenon G: inhibitor of PTPN1
CHEMBL383570: inhibitor of PTPN1
CHEMBL1087027: inhibitor of PTPN1
NOVO NORDISK A/S COMPOUND: inhibitor of PTPN1
FORMYLCHROMONE: inhibitor of PTPN1
ohioensin G: inhibitor of PTPN1
COMPOUND 9: inhibitor of PTPN1
Mulberrofuran C: inhibitor of PTPN1
CHEMBL286007: inhibitor of PTPN1
Erybreadin C: inhibitor of PTPN1
[[4-(AMINOMETHYL)PHENYL]AMINO]OXO-ACETIC ACID,: inhibitor of PTPN1
Caulerpin: inhibitor of PTPN1
4-Iodyl-benzoic acid: inhibitor of PTPN1
CHEMBL380467: inhibitor of PTPN1
abyssinin II: inhibitor of PTPN1
CHROMOTROPATE: inhibitor of PTPN1
3-Iodyl-benzoic acid: inhibitor of PTPN1
Benzene, 1-iodyl-3-nitro-: inhibitor of PTPN1
hydrogen peroxide: inhibitor of PTPN1
18alpha-Glycyrrhetic acid: inhibitor of PTPN1
burttinone: inhibitor of PTPN1
24-hydroxyursolic acid: inhibitor of PTPN1
CHEMBL207657: inhibitor of PTPN1
COMPOUND 15: inhibitor of PTPN1
3-epimaslinic acid: inhibitor of PTPN1
2-(OXALYL-AMINO)-BENZOIC ACID: inhibitor of PTPN1
CHEMBL494111: inhibitor of PTPN1
TRYPAN BLUE: inhibitor of PTPN1
CHEMBL210970: inhibitor of PTPN1
Kuwanon L: inhibitor of PTPN1
Maslinic acid: inhibitor of PTPN1
5-deoxyabyssinin II: inhibitor of PTPN1
Neorautenol: inhibitor of PTPN1
mulberrofuran W: inhibitor of PTPN1
Erybreadin D: inhibitor of PTPN1
L-4-Benzoylphenylalanine: inhibitor of PTPN1
